Organism: Rattus norvegicus
Source: Alliance of Genome Resources disease annotations
Evidence codes: IEA electronic annotation

Associated genes (1):
- Lipa: implicated via orthology, IEA based on Lipa (Mmu)

Further genes annotated to more specific terms (1):
Tspo

Disease: lysosomal acid lipase deficiency
A lipid storage disease characterized by dyslipidemia and accumulation of cholesteryl esters and triglycerides within various organs that has material basis in homozygous or compound heterozygous mutation in the LIPA gene on chromosome 10q23.31.
Identifier: DOID:0080217
Synonyms: acid cholesteryl ester hydrolase deficiency, type 2; acid lipase disease; CESD; cholesterol ester hydrolase deficiency; LAL-D; LAL deficiency
Parent terms: is a autosomal recessive disease; is a lipid storage disease
Child terms with annotated genes: Wolman disease (1); cholesterol ester storage disease (2)
